# 4-amino-5-hydroxymethyl-2-methylpyrimidine phosphate synthase activity from histidine and PLP

Organism: Saccharomyces cerevisiae S288C
Source: Gene Ontology annotations
Aspect: molecular function
Evidence codes: IDA direct assay; ISS sequence or structural similarity; RCA reviewed computational analysis

Catalysis of the reaction: 2 Fe(3+) + 4 H2O + L-histidyl-[4-amino-5-hydroxymethyl-2-methylpyrimidine phosphate synthase] + N(6)-(pyridoxal phosphate)-L-lysyl-[4-amino-5-hydroxymethyl-2-methylpyrimidine phosphate synthase] = (2S)-2-amino-5-hydroxy-4-oxopentanoyl-[4-amino-5-hydroxymethyl-2-methylpyrimidine phosphate synthase] + 3-oxopropanoate + 4-amino-2-methyl-5-(phosphooxymethyl)pyrimidine + 2 Fe(2+) + 2 H+ + L-lysyl-[4-amino-5-hydroxymethyl-2-methylpyrimidine phosphate synthase].

Genes annotated directly (4):
- THI11 (4-amino-5-hydroxymethyl-2-methylpyrimidine phosphate synthase): enables, ISS
- THI12 (4-amino-5-hydroxymethyl-2-methylpyrimidine phosphate synthase): enables, ISS
- THI13 (4-amino-5-hydroxymethyl-2-methylpyrimidine phosphate synthase): enables, ISS; RCA (part of thiamine biosynthetic process; occurs in cytosol; has input L-histidine zwitterion; has input pyridoxal 5'-phosphate(2-); has output 4-amino-5-hydroxymethyl-2-methylpyrimidine)
- THI5 (4-amino-5-hydroxymethyl-2-methylpyrimidine phosphate synthase): enables, IDA PMID:23048037

Identifier: GO:0106344
Parent terms: is a transferase activity
